Kinase: TYK2 (tyrosine kinase 2)
Species: Homo sapiens
Database: KEA3, mentha library
Content: binding partners from mentha

Interacting proteins (95):
- ALYREF (Aly/REF export factor)
- BAG2 (BAG cochaperone 2)
- CBL (Cbl proto-oncogene)
- CCT2 (chaperonin containing TCP1 subunit 2)
- CCT3 (chaperonin containing TCP1 subunit 3)
- CCT4 (chaperonin containing TCP1 subunit 4)
- CCT5 (chaperonin containing TCP1 subunit 5)
- CCT6A (chaperonin containing TCP1 subunit 6A)
- CCT7 (chaperonin containing TCP1 subunit 7)
- CCT8 (chaperonin containing TCP1 subunit 8)
- CD79A (CD79a molecule)
- CDH8 (cadherin 8)
- CEP170B (centrosomal protein 170B)
- COPS5 (COP9 signalosome subunit 5)
- CRKL (CRK like proto-oncogene, adaptor protein)
- DDX5 (DEAD-box helicase 5)
- DNM2 (dynamin 2)
- EFNB2 (ephrin B2)
- EIF2AK2 (eukaryotic translation initiation factor 2 alpha kinase 2)
- ELP2 (elongator acetyltransferase complex subunit 2)
- FHL3 (four and a half LIM domains 3)
- FYN (FYN proto-oncogene, Src family tyrosine kinase)
- GHR (growth hormone receptor)
- GMNN (geminin DNA replication inhibitor)
- GPR156 (G protein-coupled receptor 156)
- HAVCR2 (hepatitis A virus cellular receptor 2)
- HNRNPH1 (heterogeneous nuclear ribonucleoprotein H1)
- HNRNPK (heterogeneous nuclear ribonucleoprotein K)
- HSP90AA1 (heat shock protein 90 alpha family class A member 1)
- HSP90AB1 (heat shock protein 90 alpha family class B member 1)
- HSPB1 (heat shock protein family B (small) member 1)
- IFNAR1 (interferon alpha and beta receptor subunit 1)
- IFT43 (intraflagellar transport 43)
- IL13RA1 (interleukin 13 receptor subunit alpha 1)
- IL4R (interleukin 4 receptor)
- IL6ST (interleukin 6 cytokine family signal transducer)
- IRS2 (insulin receptor substrate 2)
- JAK1 (Janus kinase 1)
- JAK2 (Janus kinase 2)
- JAK3 (Janus kinase 3)
- KHDRBS2 (KH RNA binding domain containing, signal transduction associated 2)
- KHDRBS3 (KH RNA binding domain containing, signal transduction associated 3)
- KLF10 (KLF transcription factor 10)
- KRT31 (keratin 31)
- KRT40 (keratin 40)
- LGALS3BP (galectin 3 binding protein)
- LNX1 (ligand of numb-protein X 1)
- LPAR6 (lysophosphatidic acid receptor 6)
- LRP8 (LDL receptor related protein 8)
- LRRC46 (leucine rich repeat containing 46)
- LYN (LYN proto-oncogene, Src family tyrosine kinase)
- MAS1 (MAS1 proto-oncogene, G protein-coupled receptor)
- MIER2 (MIER family member 2)
- MOV10 (Mov10 RNA helicase)
- NLGN3 (neuroligin 3)
- NXF1 (nuclear RNA export factor 1)
- PIH1D1 (PIH1 domain containing 1)
- PLAUR (plasminogen activator, urokinase receptor)
- PMEL (premelanosome protein)
- PRDM5 (PR/SET domain 5)
- PRKCA (protein kinase C alpha)
- PRMT5 (protein arginine methyltransferase 5)
- PROSER2 (proline and serine rich 2)
- PTAFR (platelet activating factor receptor)
- PTPN1 (protein tyrosine phosphatase non-receptor type 1)
- PTPN6 (protein tyrosine phosphatase non-receptor type 6)
- RACK1 (receptor for activated C kinase 1)
- RAN (RAN, member RAS oncogene family)
- RIPK4 (receptor interacting serine/threonine kinase 4)
- RNF13 (ring finger protein 13)
- RUVBL1 (RuvB like AAA ATPase 1)
- RUVBL2 (RuvB like AAA ATPase 2)
- SHMT2 (serine hydroxymethyltransferase 2)
- SIAH2 (siah E3 ubiquitin protein ligase 2)
- SIVA1 (SIVA1 apoptosis inducing factor)
- SLC2A1 (solute carrier family 2 member 1)
- SLC9D1 (solute carrier family 9 member D1)
- SOCS1 (suppressor of cytokine signaling 1)
- STAM2 (signal transducing adaptor molecule 2)
- STAT1 (signal transducer and activator of transcription 1)
- TCP1 (t-complex 1)
- TGFBR2 (transforming growth factor beta receptor 2)
- TK1 (thymidine kinase 1)
- TNFRSF13B (TNF receptor superfamily member 13B)
- TNFRSF19 (TNF receptor superfamily member 19)
- TRAF4 (TNF receptor associated factor 4)
- TRIM28 (tripartite motif containing 28)
- TUBA4A (tubulin alpha 4a)
- TYK2 (tyrosine kinase 2)
- UBE2F (ubiquitin conjugating enzyme E2 F (putative))
- UBE2L6 (ubiquitin conjugating enzyme E2 L6)
- VAV1 (vav guanine nucleotide exchange factor 1)
- WDR20 (WD repeat domain 20)
- XRCC5 (X-ray repair cross complementing 5)
- ZNF333 (zinc finger protein 333)
